Organism: Mus musculus
Source: Enrichr library MGI Mammalian Phenotype 2017
Set type: genes associated with a phenotype

Genes (66):
- Gba1 (glucosylceramidase beta 1)
- Dmbx1 (diencephalon/mesencephalon homeobox 1)
- Itga11 (integrin alpha 11)
- Acss1 (acyl-CoA synthetase short-chain family member 1)
- Cbl (Cbl proto-oncogene)
- Nox3 (NADPH oxidase 3)
- Dnajc3 (DnaJ heat shock protein family (Hsp40) member C3)
- Cfl2 (cofilin 2, muscle)
- Lepr (leptin receptor)
- Ucp2 (uncoupling protein 2 (mitochondrial, proton carrier))
- Cd36 (CD36 molecule)
- Fgf21 (fibroblast growth factor 21)
- Per2 (period circadian clock 2)
- Mc4r (melanocortin 4 receptor)
- Atp1b2 (ATPase, Na+/K+ transporting, beta 2 polypeptide)
- Kcnj11 (potassium inwardly rectifying channel, subfamily J, member 11)
- Cartpt (CART prepropeptide)
- Cnr1 (cannabinoid receptor 1)
- Snord116 (small nucleolar RNA, C/D box 116 cluster)
- Npy6r (neuropeptide Y receptor Y6)
- Zfp423 (zinc finger protein 423)
- Clock (clock circadian regulator)
- Skor2 (SKI family transcriptional corepressor 2)
- Psap (prosaposin)
- Crh (corticotropin releasing hormone)
- Npy2r (neuropeptide Y receptor Y2)
- Nfkb2 (nuclear factor of kappa light polypeptide gene enhancer in B cells 2, p49/p100)
- Ghrl (ghrelin)
- Slc17a7 (solute carrier family 17 (sodium-dependent inorganic phosphate cotransporter), member 7)
- Agrp (agouti related neuropeptide)
- Crhr2 (corticotropin releasing hormone receptor 2)
- Per1 (period circadian clock 1)
- Tnf (tumor necrosis factor)
- Ccdc80 (coiled-coil domain containing 80)
- Cyp11a1 (cytochrome P450, family 11, subfamily a, polypeptide 1)
- Sh3kbp1 (SH3-domain kinase binding protein 1)
- Sdc3 (syndecan 3)
- Scp2 (sterol carrier protein 2, liver)
- Crhbp (corticotropin releasing hormone binding protein)
- Pitx3 (paired-like homeodomain transcription factor 3)
- Gigyf2 (GRB10 interacting GYF protein 2)
- E2f4 (E2F transcription factor 4)
- Me1 (malic enzyme 1, NADP(+)-dependent, cytosolic)
- Grin1 (glutamate receptor, ionotropic, NMDA1 (zeta 1))
- Ntf3 (neurotrophin 3)
- Htr4 (5 hydroxytryptamine (serotonin) receptor 4)
- Lep (leptin)
- Wasf1 (WASP family, member 1)
- Prkar2b (protein kinase, cAMP dependent regulatory, type II beta)
- Mc3r (melanocortin 3 receptor)
- Grpr (gastrin releasing peptide receptor)
- Ptpn1 (protein tyrosine phosphatase, non-receptor type 1)
- Il1r1 (interleukin 1 receptor, type I)
- Scube3 (signal peptide, CUB domain, EGF-like 3)
- Drd3 (dopamine receptor D3)
- a (nonagouti)
- Dbh (dopamine beta hydroxylase)
- Ghsr (growth hormone secretagogue receptor)
- Brs3 (bombesin-like receptor 3)
- Ghr (growth hormone receptor)
- Asl (argininosuccinate lyase)
- Cckar (cholecystokinin A receptor)
- Crhr1 (corticotropin releasing hormone receptor 1)
- Pttg1 (pituitary tumor-transforming gene 1)
- Il6 (interleukin 6)
- Bsx (brain specific homeobox)

Set: MP:0005449 abnormal food intake
